Compound: PD004192
Species: Homo sapiens
Database: Probes & Drugs

Targets (6):
- PIM1 (Pim-1 proto-oncogene, serine/threonine kinase): biochemical pActivity 6.26
- KDM4E (lysine demethylase 4E): biochemical pActivity 4.55
- MAPT (microtubule associated protein tau): biochemical pActivity 5.8
- ERVW-1 (endogenous retrovirus group W member 1, envelope): biochemical pActivity 4.78
- SKA: biochemical pActivity 4.94
- GFER (growth factor, augmenter of liver regeneration): biochemical pActivity 5.34
